Organism: Homo sapiens
Source: DGIdb

Targets (4):
- PTH (parathyroid hormone): NCI
- FST (follistatin): NCI
- MAPK14 (mitogen-activated protein kinase 14): NCI
- PRL (prolactin): NCI

Compound: ALPHA-ADRENERGIC AGONIST
